Gene signatures from one study
Organism: Homo sapiens
Source: MSigDB 2026.2.Hs, chemical and genetic perturbations
Publication: Wiemann SU et al., PMID 15608677

Telomere shortening limits the regenerative capacity of cells during aging and chronic disease but at the same time inhibits tumor progression, and it has yet to be determined which of these mechanisms is dominantly affecting organismal survival. Here we show that telomere shortening in telomerase knockout (mTERC-/-) mice in combination with chronic liver damage significantly reduced organismal survival even though telomere shortening strongly inhibited liver tumor formation. Decreased survival induced by telomere shortening correlated with an imbalance between liver cell proliferation and liver cell apoptosis. Specific changes in gene expression were associated with telomere shortening and chronic liver damage and these gene expression changes were partially reversed by adenovirus mediated telomerase gene delivery. This study gives experimental evidence that the negative impact of telomere shortening on organ homeostasis and organismal survival can surpass the beneficial effects of telomere shortening on suppression of tumor growth in the setting of chronic organ damage.

WIEMANN_TELOMERE_SHORTENING_AND_CHRONIC_LIVER_DAMAGE_DN
Genes down-regulated by telomere shortening due to the knockout of TERC in the presence of chronic liver damage. Source: Table 1. Study organism: Mus musculus.
5 genes: CCL5, H19, HMGCR, NR1D2, S100A9

WIEMANN_TELOMERE_SHORTENING_AND_CHRONIC_LIVER_DAMAGE_UP
Genes up-regulated by telomere shortening due to the knockout of TERC in the presence of chronic liver damage. Source: Table 1. Study organism: Mus musculus.
11 genes: ALAD, AURKA, BMAL1, CES1, CRY1, CYP2B6, CYP4A22, GPI, H1-2, ORM1, TUBB2A
